# hyperinsulinism

Organism: Homo sapiens
Source: Alliance of Genome Resources disease annotations
Evidence codes: IAGP association of genotype and phenotype; IDA direct assay; IEA electronic annotation; IEP expression pattern; IMP mutant phenotype

A syndrome with excessively high INSULIN levels in the BLOOD. It may cause HYPOGLYCEMIA. Etiology of hyperinsulinism varies, including hypersecretion of a beta cell tumor (INSULINOMA); autoantibodies against insulin (INSULIN ANTIBODIES); defective insulin receptor (INSULIN RESISTANCE); or overuse of exogenous insulin or HYPOGLYCEMIC AGENTS.

Associated genes (182):
- INSR: marker via orthology, IEA based on Insr (Rno)
- COQ2: marker via orthology, IEA based on Coq2 (Rno)
- CAT: implicated, IMP PMID:19188683
- LPIN1: marker, IEP PMID:17563064
- SLC27A1: marker via orthology, IEA based on Slc27a1 (Rno)
- FXN: implicated, IAGP PMID:10969848
- HSPD1: marker via orthology, IEA based on Hspd1 (Rno)
- IKBKB: marker via orthology, IEA based on Ikbkb (Rno)
- SERPINF1: marker, IEP PMID:19073347 | implicated, IDA PMID:22714715 | implicated via orthology, IEA based on Serpinf1 (Rno)
- XBP1: marker via orthology, IEA based on Xbp1 (Rno)
- ACACA: implicated via orthology, IEA based on Acaca (Rno)
- APLN: marker via orthology, IEA based on Apln (Rno)
- PRKCZ: implicated, IDA PMID:12882908
- TLR4: marker, IEP PMID:18633101
- SOCS1: implicated via orthology, IEA based on socs1a (Dre)
- RETN: marker, IEP PMID:18789551
- NOS3: marker via orthology, IEA based on Nos3 (Rno)
- GIP: marker via orthology, IEA based on Gip (Rno)
- PON1: implicated, IAGP PMID:11788650
- NPY5R: implicated via orthology, IEA based on Npy5r (Rno)
- IGFBP3: implicated, IDA PMID:17237715
- HNF4A: implicated, IAGP PMID:20164212
- RPS6KB1: marker via orthology, IEA based on Rps6kb1 (Rno)
- PPP1R3A: implicated, IAGP PMID:12118251; IAGP PMID:7581368
- GLUD1: implicated, IAGP PMID:10636977; IAGP PMID:9571255
- PLEKHS1: marker via orthology, IEA based on Plekhs1 (Rno)
- RB1: marker, IEP PMID:23315497
- PARL: implicated, IAGP PMID:15729572 | marker via orthology, IEA based on Parl (Rno)
- ICAM1: marker, IEP PMID:11782876; IEP PMID:19394054
- KLF11: implicated, IAGP PMID:18505768
- SBF1: implicated via orthology, IEA based on Sbf1 (Rno)
- NPPB: marker, IEP PMID:17392814
- PDX1: marker via orthology, IEA based on Pdx1 (Rno)
- IGFBP2: implicated, IMP PMID:17259371
- SERPINA1: marker, IEP PMID:16752182
- BDKRB1: implicated via orthology, IEA based on Bdkrb1 (Rno)
- SLC2A3: marker, IEP PMID:11436180
- NOS2: marker via orthology, IEA based on Nos2 (Rno)
- GPX3: marker via orthology, IEA based on Gpx3 (Rno)
- IGFBP6: implicated, IDA PMID:15889232
- ATP1A2: implicated, IDA PMID:14576983
- ADIPOR2: marker via orthology, IEA based on Adipor2 (Rno)
- PTPN1: implicated, IAGP PMID:11833006 | marker via orthology, IEA based on Ptpn1 (Rno)
- PIK3R1: implicated, IDA PMID:16332940 | implicated via orthology, IEA based on Pik3r1 (Rno)
- IL18: marker, IEP PMID:23257837
- ADORA1: implicated, IMP PMID:11703426 | implicated via orthology, IEA based on Adora1 (Rno)
- PMCH (pro-melanin concentrating hormone): implicated via orthology, IEA based on Pmch (Rno)
- CD163 (CD163 molecule): marker, IEP PMID:26554542
- LTA: implicated, IAGP PMID:9726033
- MLXIPL: marker via orthology, IEA based on Mlxipl (Rno)
- CASP3: marker via orthology, IEA based on Casp3 (Rno)
- SCD: marker via orthology, IEA based on Scd (Rno)
- ZBTB16: implicated via orthology, IEA based on Zbtb16 (Rno)
- PRKCD: marker via orthology, IEA based on Prkcd (Rno)
- MFN2: marker via orthology, IEA based on Mfn2 (Rno)
- HADH: implicated, IAGP PMID:14693719
- SOD3: marker, IEP PMID:15171689
- GYS1 (glycogen synthase 1): implicated, IAGP PMID:9267990
- UCP2: implicated, IAGP PMID:17870627
- SYN1: marker via orthology, IEA based on Syn1 (Rno)
- AGTR1: marker via orthology, IEA based on Agtr1a (Rno)
- BCHE: marker, IEP PMID:17917325
- SHC1 (SHC adaptor protein 1): marker, IEP PMID:17986714
- DDC: marker, IEP PMID:16403819
- TNFRSF11B: marker, IEP PMID:15936463
- FASN: marker via orthology, IEA based on Fasn (Rno)
- SIRT1: implicated via orthology, IEA based on Sirt1 (Rno)
- CD36: implicated via orthology, IEA based on Cd36 (Rno)
- PRKCB: implicated via orthology, IEA based on Prkcb (Rno)
- TNFRSF1A: marker, IEP PMID:11882518
- KCNMB1: marker via orthology, IEA based on Kcnmb1 (Rno)
- KCNJ11: implicated, IAGP PMID:15998776; IAGP PMID:17316607; IAGP PMID:23506826; 3 more
- SREBF1 (sterol regulatory element binding transcription factor 1): marker via orthology, IEA based on Srebf1 (Rno) | implicated, IAGP PMID:18692268
- MAPK3: implicated via orthology, IEA based on Mapk3 (Rno)
- FIS1: marker via orthology, IEA based on Fis1 (Rno)
- LEPR: implicated via orthology, IEA based on Lepr (Rno) | implicated, IAGP PMID:18413223; IAGP PMID:18632178
- BSCL2 (BSCL2 lipid droplet biogenesis associated, seipin): implicated via orthology, IEA based on Bscl2 (Rno)
- APOC3: marker via orthology, IEA based on Apoc3 (Rno)
- LEP: marker, IEP PMID:19419916 | implicated via orthology, IEA based on Lep (Rno)
- CDKN1C: implicated, IAGP PMID:11723059
- VCAM1: marker, IEP PMID:11882338
- PTPRF: implicated, IDA PMID:11309481 | marker, IEP PMID:9218523
- MIF: marker, IEP PMID:12552367
- C1R: marker, IEP PMID:17244723
- PRDX3 (peroxiredoxin 3): marker via orthology, IEA based on Prdx3 (Rno)
- PRKCQ: marker via orthology, IEA based on Prkcq (Rno)
- PTGIS (prostaglandin I2 synthase): marker via orthology, IEA based on Ptgis (Rno)
- AGT: implicated, IAGP PMID:16713443
- MLYCD: marker via orthology, IEA based on Mlycd (Rno)
- INS: implicated, IAGP PMID:9667398 | marker, IEP PMID:3322910
- DRD1: marker via orthology, IEA based on Drd1 (Rno)
- IGFBP7: marker, IEP PMID:16873698
- IRS2: implicated, IAGP PMID:15811564
- RRAD (RRAD, Ras related glycolysis inhibitor and calcium channel regulator): implicated, IMP PMID:16537411
- SERPINE1: marker via orthology, IEA based on Serpine1 (Rno)
- NAMPT: marker, IEP PMID:17582143
- TNF (tumor necrosis factor): implicated via orthology, IEA based on Tnf (Rno) | implicated, IAGP PMID:16202847
- HTR2A: implicated, IMP PMID:17062970
- PMCHL2: implicated via orthology, IEA based on Pmch (Rno)
- THBD: marker, IEP PMID:11453033
- CNR1: implicated via orthology, IEA based on Cnr1 (Rno)
- PLAC8: marker via orthology, IEA based on Plac8 (Rno)
- IREB2: marker via orthology, IEA based on Ireb2 (Rno)
- IL6: implicated via orthology, IEA based on Il6 (Rno) | implicated, IDA PMID:19375766
- BAD (BCL2 associated agonist of cell death): implicated via orthology, IEA based on Bad (Rno)
- AHSG: marker, IEP PMID:16567827
- PPARGC1A: implicated, IAGP PMID:23449621 | marker via orthology, IEA based on Ppargc1a (Rno)
- MTTP: implicated, IAGP PMID:11849654
- GPAM: marker via orthology, IEA based on Gpam (Rno)
- TF (transferrin): marker via orthology, IEA based on Tf (Rno)
- GSTA4: marker, IEP PMID:20150287
- PFKFB1 (6-phosphofructo-2-kinase/fructose-2,6-biphosphatase 1): marker via orthology, IEA based on Pfkfb1 (Rno)
- CASP8: marker via orthology, IEA based on Casp8 (Rno)
- ENPP1: implicated, IAGP PMID:10480624
- VWF: marker, IEP PMID:15939060; IEP PMID:16631442
- UCP1: implicated, IAGP PMID:16338218
- ADRB2: implicated via orthology, IEA based on Adrb2 (Rno) | implicated, IAGP PMID:15699455
- GCK: marker via orthology, IEA based on Gck (Rno) | implicated, IAGP PMID:9435328
- LIPC: implicated via orthology, IEA based on Lipc (Rno) | marker, IEP PMID:11095452; IEP PMID:1592086
- ALDH2: marker via orthology, IEA based on Aldh2 (Rno)
- APOC1: implicated, IMP PMID:11723061
- ADIPOR1: marker via orthology, IEA based on Adipor1 (Rno) | implicated, IAGP PMID:17285539
- GFPT1: marker via orthology, IEA based on Gfpt1 (Rno) | implicated, IDA PMID:11118009
- ADM (adrenomedullin): marker, IEP PMID:15789277
- INPPL1: implicated via orthology, IEA based on Inppl1 (Rno)
- MC4R (melanocortin 4 receptor): implicated via orthology, IEA based on Mc4r (Rno)
- SIRT4: marker via orthology, IEA based on Sirt4 (Rno)
- CYP2R1: implicated, IAGP PMID:34906413
- FOXO1 (forkhead box O1): marker via orthology, IEA based on Foxo1 (Rno)
- PRL (prolactin): marker, IEP PMID:3888755
- ADIPOQ: marker via orthology, IEA based on Adipoq (Rno)
- IL1B: marker via orthology, IEA based on Il1b (Rno)
- PYY: implicated, IAGP PMID:17045646
- SI: marker via orthology, IEA based on Si (Rno)
- PRKAA2: implicated, IAGP PMID:16567511
- DGAT2: marker via orthology, IEA based on Dgat2 (Rno)
- CAPN10: implicated, IAGP PMID:11018080
- STK11 (serine/threonine kinase 11): marker via orthology, IEA based on Stk11 (Rno)
- UCP3: implicated, IMP PMID:17571165; IAGP PMID:17870627
- CPB2: marker, IEP PMID:11836301
- HMOX1: marker, IEP PMID:12941774
- PRKD1: implicated, IMP PMID:25173922
- RELA: marker via orthology, IEA based on Rela (Rno)
- FOXC2: implicated, IAGP PMID:12453913
- FTO: implicated, IAGP PMID:20075932; IAGP PMID:21919686; IAGP PMID:30273662 | marker via orthology, IEA based on Fto (Rno)
- PMCHL1: implicated via orthology, IEA based on Pmch (Rno)
- ABCC8: implicated, IAGP PMID:12199344; IAGP PMID:16429405; IAGP PMID:18596924; 6 more
- F7: marker, IEP PMID:9187410
- CCL2: implicated, IAGP PMID:18762729 | marker via orthology, IEA based on Ccl2 (Rno)
- FABP2: implicated, IAGP PMID:14981227; IAGP PMID:16311100; IAGP PMID:7883976
- NFE2L2: marker, IEP PMID:32102936
- CST3: marker, IEP PMID:19765773
- TFAP2B: implicated, IDA PMID:16373417
- IL6R (interleukin 6 receptor): marker, IEP PMID:14962155
- AGTR2: marker via orthology, IEA based on Agtr2 (Rno)
- ATM: marker via orthology, IEA based on Atm (Rno) | implicated, IAGP PMID:23171036
- TCF7L2: implicated, IAGP PMID:19509102
- PTEN: marker via orthology, IEA based on Pten (Rno) | marker, IEP PMID:24367090
- KLK1: implicated, IDA PMID:17272402
- MIR155: marker, IEP PMID:29479888
- ADRB3: implicated, IAGP PMID:10582543; IAGP PMID:17299491
- PPARG: implicated, IAGP PMID:12118251
- GNB3: implicated, IAGP PMID:12624279
- SLC2A4: marker, IEP PMID:18778861
- HP (haptoglobin): marker, IEP PMID:17598972
- FABP4 (fatty acid binding protein 4): marker via orthology, IEA based on Fabp4 (Rno)
- FAS: marker via orthology, IEA based on Fas (Rno)
- PRKAA1: implicated via orthology, IEA based on Prkaa1 (Rno)
- PKLR: marker via orthology, IEA based on Pklr (Rno)
- PPARGC1B (PPARG coactivator 1 beta): marker, IEP PMID:16896940 | marker via orthology, IEA based on Ppargc1b (Rno)
- HAMP: marker via orthology, IEA based on Hamp (Rno)
- ARG1: marker via orthology, IEA based on Arg1 (Rno)
- IRS1: implicated, IAGP PMID:7623569
- DIO2: implicated, IAGP PMID:11872697
- ACSL1: marker, IEP PMID:16788709
- HNF1A: marker, IEP PMID:15094374
- AR: implicated, IAGP PMID:16793958; IDA PMID:17332526
- ACACB: implicated via orthology, IEA based on Acacb (Rno)
- TBC1D4: implicated, IAGP PMID:19470471
- SLC27A4: marker, IEP PMID:15168018
- G6PD: marker via orthology, IEA based on G6pd (Rno)
- RBP4: marker, IEP PMID:29747616; IEP PMID:25233041 | marker via orthology, IEA based on Rbp4 (Rno)

Shown not to apply (5):
- ADRB3 : not implicated, IAGP PMID:10421225
- AKT2 (AKT serine/threonine kinase 2): not implicated, IAGP PMID:17327441
- FABP2 : not implicated, IAGP PMID:17211557
- LTA : not implicated, IAGP PMID:9245742
- PARL : not implicated, IAGP PMID:19185381

Further genes annotated to more specific terms (19):
ACSM3 ATP2A2 BAX BCL2 CELA2A CTF1 DDX17 DDX5 DYRK1B FADD GUCY2C HSD11B1 LPL NEIL1 PRKCI SIRT3 SLC2A9 TMEM18 TP53INP1

Identifier: DOID:2018
Synonyms: Compensatory Hyperinsulinemia; Endogenous Hyperinsulinism; Exogenous Hyperinsulinism; Hyperinsulinemia
Parent terms: is a endocrine pancreas disease; is a syndrome; is a glucose metabolism disease
Child terms with annotated genes: Insulin Resistance (23)
